Compound: keratan sulfate
Species: Homo sapiens
Database: DSigDB
Evidence: text mining of abstracts

Genes named with it (9):
- CHST6 (carbohydrate sulfotransferase 6): PMID 19734134, 24465995, 20537995, 20537995, 23238079, 23557404
- CSPG4 (chondroitin sulfate proteoglycan 4): PMID 22252638, 23270863, 24274541, 22748309, 20633676, 21966936
- DCN (decorin): PMID 20408770, 20139802, 22355375, 21335557, 21852687, 22124673
- FGF13 (fibroblast growth factor 13): PMID 24440595, 22025571, 20507176, 23557404, 23557404, 23402351
- FMOD (fibromodulin): PMID 21597266, 22748309, 22355375, 21892771, 21892771, 22124673
- LUM (lumican): PMID 22252641, 24503156, 21883890, 20699360, 24440595, 20537995
- OGN (osteoglycin): PMID 20537995, 23402351, 21335557, 20599432, 20375348, 20375348
- PAGR1 (PAXIP1 associated glutamate rich protein 1): PMID 21251309, 23413237, 23876334, 23876334, 23270863, 21684269
- PPP3CA (protein phosphatase 3 catalytic subunit alpha): PMID 24503156, 21883890, 24440595, 22025571, 20502663, 23557404
